microRNA: rno-miR-3572
Species: Rattus norvegicus
Database: miRDB v6.0
Method: targets predicted by MirTarget, scored from 50 to 100; a score above 80 is most likely real

Predicted targets, score 80 to 90 (50):
Gnl3, Isoc1, Ift70a1, Atp6ap1, Nfe2l2, Gria2, Fgl2, Prr11, Arhgef3, Vom2r18, Aldh5a1, Nrip1, Klf3, Ccdc166, B3gnt5, Srsf6, Hsd17b12, Ppm1a, Bach1, Ntng1, Slc44a1, Smc6, Ncoa6, Fgfrl1, Hrh3,
Mob1b, Atpaf1, Fst, Mon2, Crbn, Jpt2, Itgb1bp1, Dennd10, Mapre1, Abhd17c, Spart, Srsf7, Plekha3, Slc38a2, Ugcg, Dstyk, Bst1, Pawr, Atp1b1, Trpm7, Zbtb1, Kmt5b, Luc7l2, Epha4, Fat1

Predicted targets, score 90 to 100 (17):
- Afdn (afadin, adherens junction formation factor)
- Atmin (ATM interactor)
- Dusp10 (dual specificity phosphatase 10)
- Efr3a (EFR3 homolog A)
- Epm2aip1 (EPM2A interacting protein 1)
- Exoc6 (exocyst complex component 6)
- Gria3 (glutamate ionotropic receptor AMPA type subunit 3)
- Hira (histone cell cycle regulator)
- Hmgn1 (high mobility group nucleosome binding domain 1)
- Jmjd1c (jumonji domain containing 1C)
- Lmbrd2 (LMBR1 domain containing 2)
- Mapk10 (mitogen activated protein kinase 10)
- Nxt2 (nuclear transport factor 2-like export factor 2)
- Pank3 (pantothenate kinase 3)
- Rb1cc1 (RB1-inducible coiled-coil 1)
- Slain2 (SLAIN motif family, member 2)
- Tmed5 (transmembrane p24 trafficking protein 5)
